microRNA set: ATXN7L3
Species: Homo sapiens
Database: miEAA, miRTarBase mature

microRNAs (86):
- hsa-let-7a-5p
- hsa-let-7b-5p
- hsa-let-7c-5p
- hsa-let-7d-5p
- hsa-let-7e-5p
- hsa-let-7f-5p
- hsa-let-7g-5p
- hsa-let-7i-5p
- hsa-miR-1207-5p
- hsa-miR-125a-5p
- hsa-miR-1321
- hsa-miR-1343-3p
- hsa-miR-16-5p
- hsa-miR-1827
- hsa-miR-1909-3p
- hsa-miR-1915-3p
- hsa-miR-193b-3p
- hsa-miR-202-3p
- hsa-miR-211-3p
- hsa-miR-222-3p
- hsa-miR-2355-5p
- hsa-miR-3136-3p
- hsa-miR-3150b-3p
- hsa-miR-3157-5p
- hsa-miR-361-3p
- hsa-miR-3614-3p
- hsa-miR-3667-3p
- hsa-miR-3671
- hsa-miR-412-3p
- hsa-miR-4270
- hsa-miR-4287
- hsa-miR-4292
- hsa-miR-4297
- hsa-miR-4422
- hsa-miR-4441
- hsa-miR-4458
- hsa-miR-4500
- hsa-miR-4685-3p
- hsa-miR-4690-3p
- hsa-miR-4691-5p
- hsa-miR-4716-3p
- hsa-miR-4723-5p
- hsa-miR-4739
- hsa-miR-4756-5p
- hsa-miR-4763-3p
- hsa-miR-4784
- hsa-miR-484
- hsa-miR-486-3p
- hsa-miR-5088-3p
- hsa-miR-514a-3p
- hsa-miR-514b-3p
- hsa-miR-5581-5p
- hsa-miR-5685
- hsa-miR-5698
- hsa-miR-570-3p
- hsa-miR-607
- hsa-miR-615-3p
- hsa-miR-6716-5p
- hsa-miR-6721-5p
- hsa-miR-6722-3p
- hsa-miR-6742-3p
- hsa-miR-6749-3p
- hsa-miR-6754-3p
- hsa-miR-6754-5p
- hsa-miR-6756-3p
- hsa-miR-6764-5p
- hsa-miR-6779-3p
- hsa-miR-6783-3p
- hsa-miR-6791-5p
- hsa-miR-6792-3p
- hsa-miR-6794-5p
- hsa-miR-6798-5p
- hsa-miR-6808-5p
- hsa-miR-6825-5p
- hsa-miR-6835-3p
- hsa-miR-6852-5p
- hsa-miR-6870-5p
- hsa-miR-6893-5p
- hsa-miR-7106-5p
- hsa-miR-7111-5p
- hsa-miR-7155-3p
- hsa-miR-765
- hsa-miR-766-3p
- hsa-miR-939-3p
- hsa-miR-940
- hsa-miR-98-5p
